GO0006987 activation of signaling protein activity involved in unfolded protein response
Homo sapiens, miEAA, miRWalk GO mature

microRNAs (111):
hsa-let-7a-5p, hsa-let-7b-5p, hsa-let-7c-5p, hsa-let-7e-5p, hsa-miR-1-3p, hsa-miR-100-5p, hsa-miR-106b-5p, hsa-miR-10a-5p, hsa-miR-10b-5p, hsa-miR-122-5p, hsa-miR-1226-3p, hsa-miR-1229-3p, hsa-miR-124-3p, hsa-miR-125b-5p, hsa-miR-127-3p, hsa-miR-128-3p, hsa-miR-1296-5p, hsa-miR-1301-3p, hsa-miR-1304-5p, hsa-miR-130b-3p, hsa-miR-141-3p, hsa-miR-146a-5p, hsa-miR-148a-3p, hsa-miR-149-5p, hsa-miR-155-5p,
hsa-miR-15a-5p, hsa-miR-16-5p, hsa-miR-17-5p, hsa-miR-181b-5p, hsa-miR-183-5p, hsa-miR-186-5p, hsa-miR-1909-3p, hsa-miR-1909-5p, hsa-miR-191-5p, hsa-miR-192-5p, hsa-miR-193b-3p, hsa-miR-196a-5p, hsa-miR-196b-5p, hsa-miR-200a-3p, hsa-miR-200b-3p, hsa-miR-200c-3p, hsa-miR-204-5p, hsa-miR-20a-3p, hsa-miR-20a-5p, hsa-miR-20b-5p, hsa-miR-21-5p, hsa-miR-214-3p, hsa-miR-215-5p, hsa-miR-218-5p, hsa-miR-22-3p,
hsa-miR-221-3p, hsa-miR-222-3p, hsa-miR-223-3p, hsa-miR-23a-3p, hsa-miR-24-3p, hsa-miR-25-3p, hsa-miR-26a-5p, hsa-miR-26b-5p, hsa-miR-296-3p, hsa-miR-29b-3p, hsa-miR-29c-3p, hsa-miR-30a-5p, hsa-miR-30b-5p, hsa-miR-30c-1-3p, hsa-miR-30c-5p, hsa-miR-31-3p, hsa-miR-32-5p, hsa-miR-320a-3p, hsa-miR-324-3p, hsa-miR-324-5p, hsa-miR-331-3p, hsa-miR-335-5p, hsa-miR-338-3p, hsa-miR-339-5p, hsa-miR-340-5p,
hsa-miR-342-3p, hsa-miR-34a-5p, hsa-miR-361-5p, hsa-miR-373-3p, hsa-miR-375-3p, hsa-miR-378a-3p, hsa-miR-378c, hsa-miR-421, hsa-miR-423-3p, hsa-miR-424-5p, hsa-miR-429, hsa-miR-455-3p, hsa-miR-484, hsa-miR-500a-5p, hsa-miR-501-5p, hsa-miR-503-5p, hsa-miR-505-3p, hsa-miR-590-3p, hsa-miR-615-3p, hsa-miR-625-3p, hsa-miR-671-3p, hsa-miR-7-5p, hsa-miR-744-5p, hsa-miR-760, hsa-miR-766-3p,
hsa-miR-769-3p, hsa-miR-877-3p, hsa-miR-877-5p, hsa-miR-9-5p, hsa-miR-92a-3p, hsa-miR-92b-3p, hsa-miR-93-3p, hsa-miR-93-5p, hsa-miR-96-5p, hsa-miR-98-5p, hsa-miR-99a-5p
